Transcription factor: ZNF329 (zinc finger protein 329)
Species: Homo sapiens
Database: ChEA3 tissue library, muscle
Content: genes co-expressed with the factor in samples of this tissue

Co-expressed genes (300):
ZNF616, ZNF544, VIRMA, FER, TMEM67, GNAI3, ZNF724, ZNF28, RPGRIP1L, ZNF260, ZSCAN12, ZNF836, ZNF439, ACAP2, FBXL2, CEP295, RAB2B, ZNF813, ZNF426, MAGI3, ZNF563, PAFAH1B2, ZNF486, ZNF221, AQR,
TBCK, DNAJB14, CGAS, RLIM, TLCD5, ATR, ATM, ZFP82, CEP76, AP3B1, ZNF841, NPHP3, SLC33A1, SPICE1, CEP57L1, PPIP5K2, DOCK7, TRPM7, ZNF136, ZNF766, AFG2A, CC2D2A, TOR1AIP2, ZNF557, SUDS3,
FBXO22, S100PBP, TEX10, ATP7A, TTC5, MAN1A2, APPBP2, GDAP2, CEP162, ZNF845, H2BC26, HERC4, IRAK4, TRNT1, TRIM59, SRBD1, ZNF850, ZNF570, RANBP17, ZNF8, ZC3H14, PIK3C3, STXBP4, SETDB2, CASP8,
SCLT1, ZNF430, RP11-382A20.3, ZNF626, ZNF765, ZNF81, CEP41, ZNF567, ZNF451, ARID4B, TMTC3, GNB4, BBX, AVL9, CEP97, POFUT3, FAAP24, ZNF630, TMOD3, ZNF525, UMPS, SNX14, CNTLN, DHX8, SLC30A7,
TMEM170A, ZNF667, OTULIN, ZNF624, ZNF432, ZNF20, SRGAP2C, RO60, ZNF468, MCM9, SENP5, ZNF234, SLC35A5, DRC9, UGGT2, ZNF121, KATNBL1, CFAP97, LIPC, ZNF254, RSPH3, MIB1, KRABD5, ATP11B, SLC38A6,
ZNF559, SPRING1, GOLGB1, CNOT2, MAP3K13, CYP20A1, RAP2B, MIS18BP1, ZNF382, DYNC2H1, DCLRE1C, DYNC2LI1, CEP152, PCNX4, EVI5, CENPL, ASCC3, USP6NL, VPS4B, GPATCH2, PTPN2, TRAPPC2, ZNF12, PRELID2, TBL1XR1,
ZNF726, SECISBP2L, KDM5A, ZNF677, ZNF829, DCAF13, PCDHA9, IFT81, DNAH14, CEP135, THG1L, CCDC150, TNPO1, ZNF85, GTF2H1, CXorf38, RBBP9, RSPRY1, HSD17B7, ZNF43, MED17, ZNF484, FAM151B, ZFP30, ORAI2,
MINDY2, PHACTR2, PSD3, ZNF528, DDX10, TPR, DNAJC3, TCP11L1, ZKSCAN1, SOCS4, ZNF320, ZNF284, TRIQK, UBA6, ZNF141, ZIK1, USP8, METTL6, PTAR1, ZNF268, TP53BP1, ZBTB41, STAM2, SMU1, ZNF675,
NBPF20, ZNF226, RP11-849H4.2, TFPI, DNAJC14, POMK, SLC39A9, INTS6, LCA5, ZNF470, CAND1, CHRNB4, ZNF583, LDAH, CLTC, FANCF, PHLPP2, NAPG, DEPDC4, ZNF737, ERCC6L2, LRRC58, WDR5B, ZNF225, RAB22A,
CEP78, PUS7L, ACTR8, FBXO36, KATNAL1, YEATS2, ARSK, ZNF669, UBXN7, SLC30A4, CEP290, ZSCAN22, CMTR2, ULK4, CSNK1G3, ZNF701, RP11-705C15.2, ARMC9, R3HCC1L, TASOR, SETX, DDX52, MTAP, SMAD5, SGTB,
NBPF9, LLNLF-187D8.1, TMEM135, SLFN12, SANBR, ZNF124, ZNF69, SS18, ZMYM1, ATF6, DNAJC10, KCTD1, RBM23, ZNF880, SBF2, STX6, N4BP2, GCC2, ZNF559-ZNF177, SRPK2, ANKRD42, ZNF490, ZFP14, PHTF1, PMS2,
MPHOSPH9, ZNF347, SOAT1, VPS41, RP11-2I17.1, DDX18, CREG2, OLAH, ZZZ3, WDR17, ZNF83, CTNNB1, RPS6P20, ZNF286A, ALG9, ZNF714, APAF1, ZNF354C, DNAI4, IL1RAP, ZRANB3, PRDM5, SAR1A, POFUT4, ZNF90P1
